Organism: Rattus norvegicus
Source: miEAA, miRWalk Organs mature

microRNAs (1):
- rno-miR-21-5p

microRNA set: Fibroblasts
